Organism: Homo sapiens
Source: TFLink, small- and large-scale evidence (part 3 of 3)

Targets, continued:
IL4I1, ATRAID, XXYLT1, MAP3K7, ARL6IP1, PSMG1, MED1, TOP3A, IFIT2, DDRGK1, NGLY1, LTAP1, SPP1, ANXA7, FSBP, TMEM41B, TIPIN, CRBN, RORC, NAA15, APBB1, AMOT, ZNF749, RAD50, KRTAP23-1,
SPG11, CUL9, GALM, LOX, CTNND1, PRSS22, CTDSPL2, ZDHHC4, ZNF736, CCDC124, ARID3B, TBC1D12, KIFBP, ZNF37A, TMEM106A, AGT, MICU2, SECISBP2L, POC1B-GALNT4, AK7, CDH26, EIF4EBP2, TPR, LUZP1, CKLF,
GRN, MANF, BRK1, BTBD1, SOCS2, TMPPE, GTF2H4, MRPL30, IKBKE, RPS6KC1, PRAF2, CLPX, MBD6, GLMP, UBE2H, SRP72, PLEKHM3, NR1H3, CCRL2, SANBR, GPX2, DENND2B, CBY1, MED26, ZNF146,
ATP5F1EP2, TSHZ2, ADCK1, P4HTM, UBXN2A, RRS1, ANKRD62, STAT3, GTF2A2, CCDC85B, CIAO2B, CCDC57, IVD, PPFIBP1, HEATR5A, PTMS, DLGAP1, ADK, RASSF4, CCDC39, MAPK3, POLR3GL, GMNN, ICE2, SOST,
SLC51B, DOP1A, AXDND1, AKR1B10, FBXO9, GUCA2A, IFRD1, SHBG, CDIN1, ABCF3, INSL6, MAGED2, VPS9D1, CCDC66, CENPB, NEMF, FJX1, DRG2, LAMTOR2, BCL7B, ASDURF, COX7B, MOSPD3, CNPY3, ELAC2,
LMNTD1, BOK, DUSP23, SLC23A3, MYBPHL, IRX2-DT, ZNF266, MYLK, ATG4A, SLC60A1, ZDHHC12, CRIPT, PATL2, PAXBP1, OASL, SI, EN2, PSEN2, ACP3, CCDC17, ZBED8L, PIGP, AGR2, FAM161A, HOXC12,
TRIM41, CIART, NFE2L1, TSPAN19, DNAH9, HSD17B12, HUNK, NUCB1, FRAT2, CCND1, IFI44, BATF, CACFD1, GSC, SLC7A6OS, MAZ, NEGR1, HMGN5, YAE1, GON4L, TOMM20, C17orf75, FITM2, AIDA, CYB561A3,
NOB1, NDUFB1, MAP4K1, CAPSL, SERTAD4, SERP1, ZCCHC2, SLC60A2, FBRS, ZNF282, PLA2G15, LARP1B, CAMK2N2, HOXA9, NPHP1, RIF1, KANK3, PKD2, MTIF2, ZNF354B, OSMR, LEPR, GPC6, ARHGAP32, GTF2IRD1,
ICAM1, TRAV36DV7, XRCC4, ADAR, ETF1, AAAS, ELMOD2, TMX3, PARP11, MTUS1, ADGRL4, RFLNA, ADGRF1, TTL, RHEX, NTAQ1, H2AX, ZNF229, MAGI1, UBE2J2, CDC40, EPS15, IDS, APIP, CNTN5,
HMBS, MRPL35, CFAP107, SIPA1L1, HIF1A, METTL15, SEC14L5, FANCI, B9D1, DHX34, MCFD2, TDP1, SIK2, CHRNA9, P2RY1, ZFP3, OTUD1, BLOC1S6, ARHGEF38, ABHD14B, VAPA, CLCC1, MED8, ACTN1, SSNA1,
TNS2, RNF208, TNRC6A, SPINDOC, CREBL2, SLC20A2, TTC9C, FAXC, PAGR1, DEPDC1B, MSANTD3, TNFSF18, COX16, FBXL12, SYNE4, LDHD, REXO2, RIOK2, ALKBH6, GPR18, KIAA0825, PSMG4, BAZ2A, NUP54, BUD13,
LASP1, CCDC102B, DNAI7, ANAPC7, FBXO15, ZNF624, CEP89, NAT10, UBAC1, WDR44, NCOR2, NOL9, EEF1E1-BLOC1S5, BRMS1L, YRDC, VMA22, DPP4, PAEP, NTN4, PIGT, BYSL, TUFM, OVOL1, TFAP2A, METTL16,
GLDC, SPICE1, PHLPP2, RAB15, APBB3, MRPL49, NUP43, ZDHHC23, SAMD9, SEH1L, PTPRH, CDC27, RRM1, NMNAT3, RAB13, KCNC3, SORL1, ADAM29, PIK3C2A, HSD3B7, LAMA3, FCGRT, MLH1, SRP19, SIX4,
IPO7, PEBP4, CCDC82, CINP, UGT2B11, ACVR2A, PIGY, TSTD2, FAM168A, PLAAT4, CKAP5, KLHL7, CYC1, GAB1, PUM3, RNF125, CEMIP2, NALF1, GNL3L, TSPEAR, VPS33A, HSDL2, UBOX5, DESI2, CEBPZ,
RCC2, FAM135A, ATF1, SNX14, TONSL, SFXN2, LOC402624, PPM1K, F2, DGCR2, KIF2C, S100A11, NUFIP2, CYB5R4, SAMD8, ATP5MG, RBSN, RALGAPB, GFI1B, KNSTRN, TRMT10A, ZNF391, FAM185A, GSTZ1, RPL10A,
SNAP23, IFFO1, ERGIC3, TTC7A, SPIRE1, SERPINB8, UBXN7, PUM2, RBM46, PDGFB, DHX40, ARL4D, HOXB13, MCRIP2, ATXN7L3, APBA1, NDUFA11, SMIM15, SRRM4, ADAT2, TEF, CFI, RAB25, KLB, PCDH9,
CSE1L, SEPTIN7, MORN1, C3orf18, NUDT21, SEC23IP, LITAFD, MAP3K3, CRADD, ANKRD50, MROH9, ZNF680, TRERF1, PDCD7, RAVER1, BECN1, USP35, ZBTB5, CCDC192, OVCA2, TUT1, CWF19L1, REPIN1, CD2BP2, NSUN5,
C12orf42, SRCAP, RTTN, PPP1R12B, PATL1, IGLV1-47, ZBTB32, CHD8, STMP1, RNASEK, AP2S1, IDH1, CHPT1, CHST2, MCM6, ZNF697, ARFGAP2, VCPKMT, TTC5, MEIG1, NEK7, ATP5MC3, L3MBTL2, HRK, SBNO2,
TAOK2, FBXL20, CPSF1, TBCB, RRP8, CFAP45, GAL3ST1, ROR1, COPB1, DOK1, H2AC20, MRPS34, BEGAIN, ZNHIT2, TLE3, DNAJC19, MGA, ADARB1, FOXO3, YIF1A, ADAM10, LNPEP, TAB3, LARS2, PPP1R7,
MMP16, ETV1, TRMT13, NKAIN2, DPM3, PRKCH, PFKFB1, ZNF629, NID2, SPAST, TCTN2, RSBN1, TRIM9, ESD, LAS1L, STYXL2, CSKMT, ZNF780B, MVK, RPL18A, ATP11A, SEMA4A, STK36, NUMA1, MEST,
XBP1, CCDC83, MRPL15, NEUROD1, RPAIN, ETFB, METTL4, HMCN1, GNAL, GMEB1, TSLIG3A, YWHAQ, CISD1, ROPN1B, CAPZA2, SEC11C, WDR12, KCNK10, DAD1, PNPT1, UMODL1, UBE3A, EFCAB7, SOS1, SHPK,
C16orf95, FUT8, POLG2, PTPRF, CCT6A, ZNF772, IL4R, CCDC102A, CDK9, NFIB, CNIH4, PHF13, SNW1, PIR, AK3, JTB, SVOP, ISCA1, VTA1, EXOC3L1, PIGH, FBXO38, PRKCSH, G6PC3, RCOR3,
NIM1K, PSPH, SRP68, VWA3B, CDKL1, RAD51AP2, NMT1, METTL2A, CA14, ANKS1B, MTREX, ASF1B, ETV7, NCAM2, COL11A1, ASPH, GRWD1, COL20A1, TPRN, BACH2, LPGAT1, NAA40, BUB1B, FOXN4, BAG1,
GOLGA2, CHAF1A, GATAD1, CFAP90, TRIM62, PTCH1, PDHA1, CALCOCO2, LRP6, ALKBH4, AOPEP, LRRC23, API5, SMIM18, ASXL1, ZNF664, TNKS2, CREB3L1, FAM78B, CLDN17, PALMD, PLRG1, CSRP2, RAB3D, ARL4A,
STEAP1, ZNF20, USP24, ZNF268, EDRF1, MAP2K7, FAM177B, CPT1C, SIM1, VPS33B, VPS41, CELF6, C6orf62, TMEM70, DUSP26, EOLA2, INTS6L, OTOR, TNFRSF10A, DNAJB5, NUP107, BAP18, MVP, RPL24, NINJ1,
TPGS1, TKTL2, RNF19B, JMJD4, MTRES1, ALDOA, LRR1, CASK, NOC3L, FERMT2, ZNF625, KMT2A, TTI1, CENPH, SWSAP1, KDM4B, GCG, ZNF823, NT5M, WDR53, KRTAP27-1, PABPC4, C12orf76, BMP2, TOP6BL,
FAM149B1, FOXRED1, ANKS6, DLAT, MYEOV, AP3M2, IQANK1, CYP4B1, TXNDC16, MTSS1, ARRDC4, EVC2, RDH10, ARGLU1, DLD, RND2, NAE1, ARF3, ZNF891, AZI2, DPP9, RPS18, NFKBIA, ALDH8A1, RICTOR,
ZNF706, AKR1B1, ZC3H15, MLYCD, DPF3, LPIN3, UBALD1, TLCD1, NCDN, TIA1, TMEM132A, PFDN6, BATF2, TNFRSF18, INHBE, PYROXD1, PPP2R2D, AP1M1, FIGN, NELFB, USP42, PTPN6, UXS1, PEX1, TTC13,
SIGMAR1, PHF8, ARG2, KAT7, CDC42, NUSAP1, LYRM4, ZNF543, STX8, ZNF571, FNBP4, FSHB, CCDC107, UBAP2L, ATRX, ZNF222, TMPRSS3, ITFG2, RPN2, DRG1, TANGO6, TRAJ22, NDUFA3, ZBTB3, PI4K2A,
HERC5, EPAS1, SYNGR4, TPPP3, BTBD9, ARRDC3, DAPP1, SAE1, MASP1, KHDC4, LIN52, UCHL5, STRN3, DEF6, WLS, NPAS2, YTHDF3, SUPT4H1, VPS26C, GSPT1, GEM, UQCRC2, MOB1A, DTYMK, KIAA0753,
BRSK2, PPIL4, TNC, SH3RF3, SPAG1, CHPF, C2CD5, GALNT7, GYS2, ABCB7, SIT1, MCAT, BLTP2, TNRC6B, CNGA4, FOXA1, TMT1A, ZBTB8B, IL23A, CAMKMT, TRMO, CFAP418, FYRD1, SRSF6, RPL23A,
ZNF493, SNAPC1, PHGR1, ZC3H10, RUSC1, MRPL9, TMEM238, P2RX2, ZNF770, TRIM66, CROT, ATP8B3, PPFIBP2, RPA3, KCNH2, TSSC4, CLSTN1, CRPPA, SYNGR1, NNT, SHLD1, DHFR, ABCA7, DGUOK, ALDH6A1,
DYNLT3, BOLA3, KCTD8, PLEKHH3, TLR5, UTP14C, SGK3, TRNT1, LYPD6B, SLC26A5, SNRPN, UCP2, HAUS2, TFG, SPMIP4, VAMP8, C4orf46, ATP11B, IKZF5, SRGAP3, KLHDC10, TBXAS1, UTP3, EDN2, OSBPL6,
MFSD6, DZANK1, XPR1, SELENOW, FAM91A1, PGM3, ZSCAN2, PER1, RNF41, SMU1, NAA20, TMEM18, MAF, EXT1, PTGFRN, TMEM272, SGMS2, LCMT1, MEA1, DNAH5, CARM1, CDC16, TCIRG1, PPP1R15B, ITGA8,
NUTM1, EPS15L1, RTN3, E4F1, PCP4, TNFRSF19, ORC1, CHMP4C, ZNF572, DMXL1, SHC2, CSNK1G2, EXOSC4, ATP5MF-PTCD1, ALB, ARNT, POLR2E, XRRA1, TMEM203, SLC25A44, CDV3, BTG2, ABHD13, TSC22D1, SCGB2B2,
PGP, RARS1, PAQR7, SAP18, MED25, TNNI3K, CDK11A, UNC5B, TNFRSF10B, KIAA1328, ZFHX3, LRRC59, MTBP, IL18, FBXO22, TBC1D2B, ATMIN, UBE2A, H2AC4, PCOLCE2, GCAT, EIF2D, C17orf100, SOX6, EID2B,
SLC6A6, E2F6, FRYL, TEX2, ARHGAP31, MXI1, SLC30A4, NABP1, ZSCAN29, MACC1, UGT1A3, TMPO, ID3, NME9, MAST1, ORC5, MED12L, DNAAF10, CTTNBP2NL, EHBP1, LRRC31, MBTD1, MCM5, LRP3, OSBP,
C2orf81, ZCCHC7, SESN2, RABGAP1, C17orf67, GLE1, USP33, ANXA10, CDC37L1, DBF4B, PANK1, ZMYM2, KIFC2, GEMIN5, ISCU, SCRN2, FTCDNL1, EIF1AD, CD72, IMPACT, RPIA, ERLIN2, MSH2, BSDC1, MKRN1,
KHDRBS3, ELL, PRXL2A, SPTLC1, SLC3A2, IKZF3, KANK1, NOSTRIN, RBM3, CDS2, SSR3, MAP2K4, POLQ, THBS3, ITK, HAO2, DAND5, MMP26, DUSP4, HDIP1, RGS12, EFNB3, TOP3B, VGLL4, DARS2,
TRAM2, SNX15, ZER1, ALDH16A1, WDR46, ZBTB14, SH2B1, MRPS7, SIRT1, GID8, EXOC2, TM9SF1, ABHD17B, VXN, KRT8, AZIN2, SETX, PRKDC, PPOX, HEATR6, TGFBR3, TRAPPC11, SUGP1, LTBP4, CHD3,
ITGB3BP, CLIC2, PEX3, PRDM4, NMRAL1, PCED1A, GLO1, TTC4, WARS1, ITPRIPL2, CRYAB, ZNF205, IDO1, BRPF1, DNAJC11, KIF13A, LAMB3, TOPORS, ESRP1, GALK2, ZNF304, ZBTB41, SOWAHC, ANKRD46, HGH1,
ZNF580, MRPL32, TVP23B, GOLGA3, GBE1, SERTAD2, EPHA6, TXNDC12, ZNF320, YY1AP1, HOGA1, PHB1, EHMT1, PEX11A, CSNK1G1, RPA1, C2CD3, HPSE, IGLV6-57, CUX1, PARP2, ARMH1, TRAV23DV6, ALKBH8, CLPB,
SNPH, BANP, MTX3, SOCS5, DBT, RAPGEF6, DDX23, UEVLD, TMA7, INSIG2, CPN2, ARMC10, ILF2, ACTA2, ZDHHC18, CETN3, TRAJ9, ZNF718, TMEM100, TMEM254, RMC1, GCA, NSMAF, RNGTT, PRDX5,
UTRN, PMS2, CYP26A1, FOLH1, PHTF2, GUF1, ATAD1, NKAPD1, NDUFAF4, TMEM182, PHKG2, CAVIN4, ZFP91, POLR2B, RAB18, DENND6A, MPHOSPH9, CLDN7, EXTL2, KANSL1, NOTCH1, GPX4, TFB1M, CAMK1G, MED6,
HCCS, PHYHD1, ITGB5, LAMA5, DDX1, MSMB, ZNF439, SLC45A4, PLCD4, ZFYVE26, ENDOG, TRGV11, ARSB, USP25, GABARAP, CYTH2, ZNF620, DTD2, ZNF785, TSGA10, ZCRB1, ZBP1, TRIM35, TTPAL, ZNF408,
FLT3LG, ZSCAN10, NACA, EIF4ENIF1, ZNF667, RFC2, TACC2, PSMB1, UBE2D1, CWC22, ZXDC, CRYZL1, SSB, HERC4, FOXK2, ADGRG6, SLC12A6, LSM4, EPOR, COL4A5, DNAJC27, SAYSD1, SC5D, GASK1B, UNC13B,
SMAD7, CTR9, ITSN1, MAPKBP1, DCAF5, INTS8, SLC25A12, GSPT2, ATP6V1B2, PITRM1, PAN3, DIP2C-AS1, GPR63, CCDC28A, GMEB2, LCLAT1, MINPP1, PDCD10, DNAJC1, CCNL2, ZNF345, FOXP1, LRCH3, CCDC25, USP4,
DCUN1D5, ZNF625-ZNF20, SRRT, TAX1BP3, SYT11, STX19, NUDT6, LRRC34, GPR180, TP53RK, POLDIP2, DHRS12, NFKBIB, GNPDA2, DDB2, HLTF, MPV17L2, AIRIM, COA6, MTIF3, ARRB1, SLC38A1, ATP6AP2, TMBIM4, CCDC149,
ZNF610, PEX5, WASF1, SWT1, CENPO, RRP1B, VAMP3, CLUL1, SLC10A6, R3HDM2, PKN2, FAM237A, SEC16B, CAMK2D, RANBP2, PEX10, NKAIN3, TWSG1, RBM12B, ZNF35, UROS, MS4A8, TAPT1, HMGN4, AKAP11,
CCT4, RANBP3, PIK3C3, RAET1L, ZFYVE9, PYROXD2, ATPAF2, FIG4, JAKMIP1, OTULINL, CA3, BTF3L4, GRIA2, PKP2, ASB7, CHCHD5, RIN2, PAX6, MYO6, ATR, ANKRD40, SUPT7L, ZNF850, AEN, DCUN1D3,
VIRMA, CCDC14, DDOST, ITGA9, ZMYM6, IGFBP5, SFXN3, ELOA, JADE1, NUDT12, MAPDA, CD8A, MSANTD2, COPG1, PRUNE1, ERCC2, SLC4A1AP, ADAM8, EIF4E1B, TAX1BP1, ACTR3B, ZNF621, DMBT1, ERAL1, VMA12,
RANBP10, TMTC3, EXPH5, ELOVL6, RELL1, DBF4, CARD8, RGS9, ZFYVE21, PPP1R9B, CCNK, SDHC, GLYATL2, CCDC54, MITF, COL5A2, MGST3, RGL1, STAM2, UFD1, USP30, ASNS, TRAV13-1, SNAPIN, DCAF11,
PNPLA4, TMEM102, FOXO1, KIF3A, LGR5, ITPRID2, MAGOH, TMEM131, IQGAP1, DCK, ZNF784, NFXL1, PIM1, PON3, TMEM14C, ZCCHC14, SPATA2, TOB2, PDE9A, ZNF738, CDK3, ZNF567, CD248, MPZL1, DENND4A,
TAF1B, RFX5, TREM1, ZNRF3, QNG1, RAD51, NEURL4, CDK13, NR6A1, ZC3HC1, GPR148, CYSRT1, SIX5, RELA, HNRNPH2, LRRC46, OR51G2, LCP1, SNRPA, HBP1, NAF1, UQCRH, KIAA1191, DCAF4, ZEB2,
GARS1, C21orf91, YLPM1, CYP2U1, EXOSC2, EIF2B2, CAB39L, MKRN2, DOCK1, CDCA7L, L2HGDH, PPM1L, VPS29, SHISA5, TIMM8B, SGPP2, CHRNB2, RINL, PYURF, HDAC4, NOP10, MCRIP1, MIF4GD, RIPK4, SNAP91,
EFR3A, VPS39, CMPK1, MAN2C1, RERE, B4GALT4, B3GALNT2, OLA1, BCL2L1, RIMOC1, CAPZB, WHAMM, SEPHS2, MYBPC2, ZNF724, C5, REXO5, VPS25, ZNF300, STEAP4, MVB12B, GINS2, NIPA2, ADPRS, RBM14,
CHP1, MRPL28, TRADD, PARP3, GTF2E1, SPG7, TKFC, EOLA1, MFN2, TREX2, SPSB2, EMC3, AMPD1, C10orf67, BRAP, WDR25, C2orf72, UNC80, TIMMDC1, PAX4, MYT1L, WDR48, EFTUD2, RAB11B, ARHGEF6,
BRAF, NR2C2AP, RAD52, SPRY1, ZNF768, MOSPD2, ZBTB48, RANGRF, PACSIN1, CNPY4, PRMT2, MED16, TAF5, CDK5RAP1, ZNF260, LCOR, RNASEL, SKP1, MCOLN1, EPB41, TRAJ30, HJURP, PHC3, POLM, AASDH,
ZHX1, KIF23, GABRR3, GIN1, CIAO1, TEFM, PNO1, STRN, SRSF1, PARP10, TERF1, MAN2A1, CTNNA3, ZCCHC9, RTKN, DBNL, SKP2, EIF1, ZC3H6, ZNF175, MTAP, MICOS13, NET1, ZNF705A, ODAD4,
SNRNP40, COMMD8, MRPS16, USP43, CXCL1, RANBP6, DDX11, SH2D7, KCNG3, MRPL41, OSGEP, TEX44, HOOK2, NUDT19, AHCYL2, UBAC2, EBP, XPOT, SFPQ, ZNF22, PWP1, GOLGA8B, UGCG, MARCHF6, FIBCD1,
DBP, NRSN2, ASXL2, STEAP2, NDUFA12, RHOH, PPP1R1B, OSGIN2, SPMIP5, COX10, LMNB2, TPMT, GCH1, METTL23, C1orf210, RBM45, KCNAB1, TMEM121B, STAT2, GOLT1B, ZNF432, CCT6B, SMARCA2, SEC23B, CCNO,
BICDL1, BRF2, POLA1, ACD, HAUS1, SEPTIN4, GFOD2, PRND, PNRC1, PDAP1, EID1, ZNF584, SLC30A6, LIN54, GAST, ZNF438, DTNA, GAPVD1, BANF1, CNOT10, KCTD20, DCTPP1, STT3A, GLT8D2, CTNS,
MTRNR2L12, MEIS2, ABCD2, ZNF708, STIMATE, GXYLT2, LARP1, COG7, SLAIN2, LTBP2, FKBP3, RAB5C, NUFIP1, PRPF38A, FST, RBM22, UNC5CL, SH2D5, TUBD1, AKAP9, TOMM6, MTG2, KLK10, ZNF514, MC3R,
PTPN9, LRP4, IL5RA, GSK3B, DHDDS, NIT2, ACAD8, DDX19B, TSPAN1, PLAGL1, TMEM209, R3HCC1L, RBM17, VEGFA, CUL3, EARS2, PRIM1, ZNF346, PGAP4, EDN3, RFC5, PSMB6, SPHK2, CCNF, GRIN3B,
FEM1A, STX17, CNKSR3, TTC21B, TUBB4B, MRPS31, ROCK2, ARPC4-TTLL3, TTC22, ADGRG1, SAFB, MAPK7, NQO2, CTC1, ZNF527, TMEM63A, PIGG, FOXB2, LMCD1, PTPRM, KNTC1, DEMA1, GGA1, SLX9, B2M,
APTX, PSTK, GYG1, MDH1, C1orf174, UFL1, NUP88, CCP110, DRAP1, PCDHB12, SUPT16H, RBMX, PDCD4, INCA1, PBX1, RHOD, SH3GLB1, NEDD8-MDP1, RNF114, MFAP1, TMEM144, ZMYND10, PYGL, ZBTB37, H4C1,
ZNF513, VPS8, ZC2HC1C, KSR2, CADPS, STX16, CHRM3, SH2B3, TRIM44, TBC1D8B, NACC1, CBFA2T2, EML3, TTC24, ASCL4, NEIL1, ITGA2, NAP1L3, POGZ, BTBD19, TSC1, SCN2A, S100A9, GNA12, KBTBD2,
GHR, FAAH, POMP, SUPT5H, ADHFE1, TDRKH, SLC39A11, C5orf24, USP10, RAB2B, NAXD, C5orf63, LIX1L, AHSA2P, ZNF418, AKIP1, DCUN1D4, CCT2, PGC, SALL4, SUMF1, TPD52L2, CLEC1A, THAP10, TPCN1,
ZNF433, PEPD, MTPN, HAO1, PRPF4, ZNF121, DENND4B, SNRPA1, TTC16, TMEM161B, DYNC2I2, PARVG, AGO3, REST, LACTB2, MTM1, BLOC1S4, ZNF263, PXT1, WRAP53, CALM1, ZNF286A, H2AZ2, LPO, NFX1,
CEP57, TRAV3, RYK, FLYWCH2, TMEM126A, PPP4R3B, MPI, PDGFRL, TGS1, ATP6V1A, ELOF1, ARRB2, STK10, GLMN, PCDHB11, ERVK3-1, LMO7, PRR14L, HHAT, ZNF607, KLHDC9, CEP131, POU5F1B, KIF18A, RNF13,
DZIP3, OXNAD1, SELENBP1, FHIP1B, RRAGC, HACD2, HMGB2, PLIN1, CAPN14, ZZZ3, MMACHC, TMX1, ZNF19, MIS18A, STIL, RNF6, MKS1, STX7, DNAJC24, CEP76, ZNFX1, DYNC2LI1, ATP7A, ADPRHL1, REC8,
TBCC, SOAT1, DNAH2, NKX6-3, CMYA5, PNN, MEX3A, OXSR1, RLF, GDF9, ANGPTL1, JMJD1C, POT1, ARMC1, DCTD, CRIP2, PDE5A, OR2I1, AK1, TRIM7, PPCDC, CCDC88C, TECPR2, RBP3, CTNNB1,
MNAT1, TFAP2C, ATP6V0E2, TMEM275, IRF6, SYTL5, NDUFAB1, EIF4A1, GPM6B, LRRN4, POLD1, UQCR10, CRAT, CCDC13, TM2D3, ERCC6, DYM, TACO1, ZFAND5, USP22, ATOSA, EFCAB6, ASB1, FAM110A, UBE2I,
DLST, DCTN5, GUCD1, SPAG6, COX7C, PPP2CA, NLE1, MZF1, FOXP2, RUNDC3A, MPDZ, INO80C, GUSB, DHX58, BDKRB2, HSF2BP, HCN2, SMARCAD1, TMEM127, EXOSC6, ACOT12, CDH10, INPP5B, TEC, DCAF1,
RFESD, CYSLTR2, C5orf22, CHMP1B, RHOB, LGALS3BP, SDHAF4, SPAG16, SRSF5, XAB2, EPHX2, ENPP3, ARSD, RBBP4, FBF1, ABR, SENP1, IDI1, PSMA3, PLBD2, ANAPC15, KRTAP3-3, PIGC, SPRING, CA11,
SLC16A14, RTL8B, DAPK2, EDF1, CCDC170, NMNAT1, RBM23, HSD17B13, ARK2N, AP1AR, MCUR1, ASL, SERAC1, MRPL44, STAT4, PIN1, YJU2B, TMEM33, ZFYVE16, PLPP5, CCAR1, NAT2, TMEM59, STXBP5, NRL,
KRTAP26-1, CLDN4, KCTD7, MGAT5B, CREBRF, RSU1, RBL2, DACT3, CACNB4, CCDC183, USO1, VRK1, PLEKHB1, ABHD4, ZNF605, SESN1, PDZD2, CRY1, CHCHD2, VGF, PRCC, YTHDC2, CCDC171, ANKRD55, SMIM10L2B,
DNAH14, TIPE1, GRAP2, CFAP69, SCYL2, PCNP, SLIRP, FAM193B, RBM28, C4BPA, PLEKHA5, CLNS1A, ETFA, C8orf76, PHKA2, GCLM, VPS13D, ALKBH1, NDUFA7, POLR3H, KRAS, ZMAT4, EIF2B4, TJAP1, ZNF525,
USP40, RSPH4A, MCTP2, MYLK3, LENG1, TRMT2B, TMEM205, CEMP1, CERS4, CNOT6, DIAPH3, DNAJC25-GNG10, GTF2I, AKT2, DDIT3, LRRC14B, OTULIN, TIGD4, CEP20, MED31, PDLIM7, ZKSCAN7, SPSB3, KLHL8, SCMH1,
MED11, GET1, GABARAPL2, AFMID, DHDH, LIMCH1, ZNF799, KCNE2, IQCK, ACAD10, TUSC1, DOCK4, EPN2, OSGIN1, TBC1D5, FZD8, CCZ1, IQCB1, KLHL20, SMG9, GLA, SRD5A1, JAZF1, C11orf65, GPR39,
MSMO1, DUOXA1, VAPB, SH3BGRL, PRPF6, CFAP47, NUDT16, PHACTR2, MELK, DDX59, NEK10, SPIN3, DNAJB4, COQ5, CSNK1E, EIF4EBP3, USP3, NTMT1, WBP11, RTL8C, USP53, SMIM10L2A, PDS5A, PLA2G4C, STXBP2,
ZCCHC4, MAFB, KRT76, UTS2, NBL1, GSTA4, NSUN2, AFTPH, RALY, LPIN2, XPNPEP1, PTPN21, EIF1B, UIMC1, NFKB2, EPB41L4B, COXFA4, RSPH3, CAMKK1, WBP2, MAP4K5, ZNF91, NDUFA13, ADCYAP1, RPP38,
NR4A2, TMEM14B, FNDC8, AP1S3, AHCTF1, ABCC1, GIPR, C1orf21, ZNF563, PDCL3, NUBP2, CHCHD7, NDC1, GPR137, WDR70, TAT, RFX2, PMEPA1, ZRANB3, TMPRSS11B, TTC9B, CAPNS1, ST6GALNAC4, VAMP2, CSTPP1,
HMGA1, AJAP1, SIDT2, SGTA, C1orf159, RSL1D1, CASP2, ZNF746, LRRIQ4, OR5A2, GMFB, ACBD5, USP6NL, OGFOD3, DMAC2L, IFI35, PDP1, IL17D, POLR2K, GLIPR1L1, LSM11, H1-2, OGG1, SHC1, C5AR1,
GPN2, OXA1L, NDUFAF1, MOK, STARD5, ULBP1, FAAP24, UBXN11, SELENOS, CBX2, SELE, TCP1, ISG20L2, HSBP1L1, LDLR, CLEC12B, ALAD, CLEC16A, SMC1A, ADNP2, ACOX1, LXN, ATG5, PSMD4, BIRC6,
MINDY1, RPTOR, ZNF25, SAMD4B, FBXO11, RABEP2, FBXL18, MICOS10-NBL1, SERINC1, RHEB, TP53I11, NDUFA10, PHOX2A, ERCC4, SLC26A2, RAB29, TMEM61, LIN37, STK4, VAV2, NME5, SELENOF, CCM2L, NOL8, RBM38,
GSTP1, GREB1L, CCR1, HPS5, NDUFS4, PARK7, HSPB1, F3, PROKR1, ROCK1, MANBAL, NUTF2, DAZAP1, SNX17, CHD9, ITM2B, VCPIP1, BPGM, RNF139, TBC1D23, NSUN7, RPL17-C18orf32, CENPQ, NCCRP1, GPLD1,
ZNF561, TAF3, NDUFS8, RBPMS, KLK3, ATP5F1E, ENPP1, PPP1R3D, PPP1R2, TIPRL, CDH7, EVC, PSMC4, CDKN2B, UQCC4, TMEM87A, FBXO21, PTPN4, MCM9, ZNF33A, NEMP1, SNAI3, CLOCK, EIF2S3, PNPO,
SLC39A2, IRAK4, TEX30, LYAR, THADA, MDS2, ARHGAP18, TGFBR1, RINT1, PCGF6, ARID2, AIP, ZNF695, PAPSS1, COBLL1, ULK3, CYP20A1, FAM133A, TMEM9, OFD1, APEH, ZNF239, CA8, SERPINA3, TDRD3,
C15orf40, EIF4G2, MTHFS, CEP70, DDA1, IFT27, TSPAN12, GPATCH4, TMEM106B, CLDND1, CFAP43, MYEF2, OAS1, CASP8, DRC9, MYO5A, ARF6, SEZ6L2, PCID2, LYSMD4, TMEM160, MNS1, CASTOR1, TOMM40, KTN1,
MAVS, AGL, ERMN, SLC22A10, PACRG, CNTFR, LIG4, H2AC6, MIMS2, ACAD9, BCAS1, RHPN1, SRP9, PCDHB4, TRMT6, ERGIC2, CNPY2, MIS18BP1, TEPSIN, CCDC87, CYREN, ERBIN, IDNK, DCPH1, NFKBIE,
NSD2, WBP2NL, ALK, CIMIP2C, PPP1CC, ABHD17C, COL4A6, PRG4, CDKN3, ELL3, TAF1C, UQCC6, MTERF3, SERF2, SPA17, DUSP12, TMX2, TMA16, TM4SF1, C1orf74, PXYLP1, VPS72, PIP4K2C, MTRF1L, THOP1,
USP27X, GABARAPL1, FAAH2, NT5DC2, SEMA3C, TXNRD3, POFUT3, ZNF354C, ERBB2, DOT1L, ZNF700, CCDC121, ABI1, ZNF671, ERVMER34-1, SLC5A3, EXD3, INSR, HCFC1, JAKMIP2, DDX31, ITGAV, GNL3, ZBED3, SCN3A,
AMPH, DICER1, PPARGC1A, TESC, GTSF1L, DPH5, SMARCE1, MT1B, SNCA, TMEM60, CLK3, NOP58, DBR1, PDZD7, TTF1, YKT6, FBXW2, SH3GL2, BCAS2, NME6, SLFN5, AP3M1, RGS6, GALNT5, CERKL,
COA7, SEC22A, NCLN, MIGA1, TMED10, PTGES2, NUP205, RBM4B, MC4R, AK5, TMEM222, MRPS17, SLC25A39, RUNX1, GPS2, RNF186, AR, FOXC1, MKRN3, ZNF426, SCP2, CEP135, ATP6V0E1, ZNF135, CAMLG,
RNF216, RTN1, QKI, SV2A, BMX, STK3, FEZF1, TIGD1, SQLE, PPP6C, MORC4, CWF19L2, SEL1L, LGMN, PGCKA1, QTRT1, MTRNR2L1, OR2F2, IL17RD, USE1, ZNF829, COX11, MME, AJUBA, RNF113A,
CLVS1, ENO1, FCSK, AURKB, DNM1L, ACTN4, LMBRD2, NGRN, ZBTB17, PHTF1, LRMDA, SMG7, ERO1A, IKBIP, EIF2B3, PPP1R3C, ULBP2, MAP4, SPTBN4, VRK2, POU2F1, DLEU1, CNPPD1, RAB19, TLR1,
MALT1, TBC1D10B, RAB33B, EMC9, IDH2, KRTAP13-2, KRT24, GDPD1, TBC1D9, SLC35F5, MDP1, TTI2, CNDP2, CAMKK2, LRRC8A, SAR1A, TEAD4, RBM39, COX14, CPNE5, BROX, TRIM13, GCDH, SFSWAP, ITPR2,
CCDC85C, FLRT3, ZNF491, SCO1, MTG1, CFAP161, PCBP3, ATF7-NPFF, ST8SIA1, RNF115, ZZEF1, PTDSS1, TP53BP2, PTPRZ1, SPRED1, ADCY6, PPIL2, E2F3, COX6A1, ATF3, TMEM214, PRPF18, MAGED1, MGAT5, FANCM,
SEMA4B, ZNF805, SMC2, ELOVL4, ANP32E, GNAI1, ABL2, NGDN, LSM6, TGFB3, APPL1, WDR17, TBC1D15, SGTB, KLF6, ZBTB40, HAVCR1, SLC25A38, PRPF40B, MIOS, MAP2K2, ZNF816, OSR2, ORC3, SIPA1,
POLDIP3, BORA, ITPKC, DNAH6, DCLRE1B, ANKRD2, MYH10, FDPS, ST3GAL2, LCP2, ZMYND11, GPR156, ABHD14A-ACY1, MUC15, VDAC2, RNF215, ELOVL3, ZNF517, MED27, YPEL5, ZMYM4, RPLP2, TDRD7, ITSN2, DAAM1,
WDR31, TM7SF3, RABGGTB, ESPL1, SNX19, TTLL1, MTMR8, CTSV, BRIP1, LRRC27, SMAP1, ZNF18, MED10, PHGDH, TRIR, RO60, GAS1, SLC33A2, ARL6IP5, NUDT2, GPC2, HEXD, UBL3, PABIR1, SUPV3L1,
HADH, LGALS3, ACTR2, MNX1, RNASEH2C, ZSWIM9, FBXO6, MRGPRD, STX12, SYNE2, KRABD5, TMEM168, NOC4L, EME2, CEBPZOS, NDUFC1, KLKB1, TAF1, GJC3, TFPT, ZBTB24, STRIP1, ATXN1L, ELP4, BZW1,
SNX21, SGPP1, CKS2, PFN3, SEPSECS, SNAPC4, TRAV40, RTCB, PAICS, CENPP, ARPC5L, SNRPD3, TMEM135, WDR6, GALNT12, COLEC10, CREG2, ZSCAN20, CFAP126, DNLZ, SENP5, HARS2, POLR3F, CCDC9B, MX2,
MLLT10, ARFGEF1, KLHL27, MTMR12, CHSY1, KCNJ16, EXOC8, CFAP20DC, BAIAP3, FBXO47, KDM5B, MLEC, ZNF551, PIK3R1, TTC14, SPDL1, CD274, COPS2, URB1, LDAH, BBS12, LIMK2, MMRN1, ASCC2, TMEM158,
KLHDC2, PPIL1, CLP1, ASB5, SPATA17, ZFPM2, CUZD1, SCAMP2, ZC3H13, STRAP, LIPC, ZNF879, EEFSEC, PSME3IP1, VWA5A, FAM111B, RAB7A, MACROH2A1, DNAH3, ST13, ZNF554, KHSRP, PSMB7, TNFSF13, GPKOW,
HACE1, RRP12, MEIS1, SPATA4, RAI2, PISD, ZRANB1, SOCS4, ASAH1, DBI, UPF2, DNAAF8, ZNF670, TMEM183A, BTG1, NAV3, TRAV4, GNPDA1, PIGN, KLHDC4, ZKSCAN1, TUT7, SLC11A2, LYRM7, CDKL4,
ZNF503, IGHMBP2, ZNF12, ZCCHC8, RNF103, CITED2, ACTL6A, OR13G1, CP, ACAD11, ATP6AP1L, TROAP, PRELID1, CTSH, DSE, GNS, AP1G1, ADM, TRPM4, POLR2M, RNF141, ZNF630, TPRKB, TRAV12-2, GABPB1,
FAM156A, RAB1A, CDKL2, RPL22L1, WBP1L, ZNF182, SIX6, NIPBL, ERCC6L2, DESI1, INTS5, INO80, EFNA5, FGFBP3, DDIT4, RGS16, MAP1LC3A, IYD, LAMTOR1, BBS1, TPH2, TBC1D32, IFIT1, SDR9C7, SHQ1,
CTXND1, JPH4, EIF2AK3, NXF1, SEM1, ACSM1, R3HDM1, PFDN5, BCLAF1, SLC2A5, CENPC, CCL27, AP4B1, PANK3, YWHAB, SPACDR, C20orf96, HJV, EIF3K, SNAP47, PITHD1, BCKDK, ALG14, KANSL3, DLG5,
BAK1, SLC26A7, HEPACAM2, SHKBP1, ZNF177, SSH3, UGT2B17, TBP, POGLUT2, C1orf141, AIF1, YIPF5, CNOT9, POLG, TEX38, MCPH1, KIF20B, GRIK2, WDR41, MINAR1, TKT, SLC25A33, HP1BP3, VPS13B, G3BP2,
C17orf107, YIPF4, MRPL18, GDAP2, PDXK, CHAT, ONECUT2, RAB40B, ZNF566, MAGOHB, MYORG, ZNF133, AHI1, GOSR2, WDR76, PIDD1, ATG13, XRCC5, FAM110B, GSTM2, HMOX2, BMS1, CNP, DYRK4, AARS1,
STAM, HNRNPD, RNF168, FAF1, MRS2, EHBP1L1, KRR1, STAU1, ETS1, IMMT, MTCL3, NEDD4L, SPDEF, DMAP1, TYMS, TBL2, DCAF8, FAM124A, TBX6, CFAP206, UBE2F, RGS9BP, TBL1X, PBX4, RHCG,
KCTD1, BMP5, C19orf47, SLC38A9, SLC23A1, ANGEL2, LLGL2, SMIM30, ACP2, ZMYND12, PTPN14, LAT2, FARSB, KAT14, DCLK2, PSAT1, POLD4, TSPYL2, DOHH, FASTKD2, QSER1, GPAT3, ISCA2, MCC, GMDS,
PLK3, REM2, ANAPC10, RTL5, CENATAC, GPALPP1, PSMA1, ABTB2, MICOS10, FAM228A, SDAD1, PDCD2, ATL2, MRTO4, MTOR, H2BC12, STARD13, CCT5, WDR33, DOCK5, CATSPERD, CDCA4, ANKUB1, SETD1B, RPL27,
EIF2AK2, LSM14B, ZNF45, COQ7, NOL4, PURB, CXXC4, CHCHD6, CADPS2, ACBD3, NFIC, ANKRD13C-DT, SMIM14, GUCY1B1, SIPA1L3, XKR9, OTUD7B, FRY, CCDC15, BCL2, PRPF19, EML1, MARCHF5, VPS45, SAMM50,
TSPAN14, WNK1, NANP, MAML1, TOX4, BAX

Transcription factor: NKX3-1 (NK3 homeobox 1)
